fibroblast growth factor receptor signaling pathway
Drosophila melanogaster, Gene Ontology annotations

The series of molecular signals generated as a consequence of a fibroblast growth factor receptor binding to one of its physiological ligands.

Identifier: GO:0008543
Synonyms: FGF receptor signaling pathway; FGF receptor signalling pathway; FGFR signaling pathway; fibroblast growth factor receptor signalling pathway
Parent terms: is a cell surface receptor protein tyrosine kinase signaling pathway; part of cellular response to fibroblast growth factor stimulus
Aspect: biological process
Evidence codes: IBA biological aspect of ancestor; IDA direct assay; IEA electronic annotation; IEP expression pattern; IGI genetic interaction; IMP mutant phenotype; ISS sequence or structural similarity

Genes annotated directly (25):
- aop (anterior open): involved in, IMP PMID:12175485; IGI with sty PMID:9458049
- bnl (branchless): involved in, IGI with stumps (part of open tracheal system development) PMID:10224263; IMP PMID:12175485; IMP (part of open tracheal system development) PMID:12194851; IMP (part of open tracheal system development) PMID:17959166; 8 more
- btl (breathless): involved in, IEP PMID:12175485; IMP (part of open tracheal system development) PMID:12194851; IDA PMID:15082772; IMP (part of epithelial cell migration, open tracheal system) PMID:16326394; 10 more
- CG13398 (uncharacterized protein): involved in, IBA
- cnk (connector enhancer of ksr): involved in, IMP (part of epithelial cell migration, open tracheal system) PMID:16326394
- csw (corkscrew): involved in, IDA PMID:15082772; IGI with bnl, sty (part of open tracheal system development) PMID:16481357; IMP PMID:20154139; IMP PMID:8948575
- drk (downstream of receptor kinase): involved in, IMP (part of epithelial cell migration, open tracheal system) PMID:16326394
- Dsor1 (Downstream of raf1): involved in, IMP PMID:15634694; IMP (part of terminal branching, open tracheal system) PMID:25061859
- grh (grainy head): involved in, IGI with bnl (part of open tracheal system development) PMID:12466193
- gro (groucho): involved in, IEP PMID:21683597
- htl (heartless): involved in, IMP PMID:10224263; IDA PMID:15082772; IMP (part of mesodermal cell migration) PMID:15634694; IMP PMID:20154139; 6 more
- ksr (kinase suppressor of ras): involved in, IMP (part of epithelial cell migration, open tracheal system) PMID:16326394
- pbl (pebble): involved in, IGI with Egfr PMID:15128660; IGI with htl PMID:31932350
- pnt (pointed): involved in, IMP PMID:12175485; IMP (part of epithelial cell migration, open tracheal system) PMID:16326394; IGI with htl PMID:23603494; IMP PMID:31237953
- pyr (pyramus): involved in, IMP PMID:15084280; IMP (part of mesodermal cell migration; part of mesodermal cell fate specification) PMID:19158183; IGI with ths (part of mesoderm migration involved in gastrulation) PMID:19515694; IMP (part of mesodermal cell fate commitment) PMID:20530544; 1 more
- Raf (Raf oncogene): involved in, IMP PMID:15634694; IMP (part of terminal branching, open tracheal system) PMID:25061859; IGI with btl (part of open tracheal system development) PMID:8125257; IGI with Ras85D PMID:9809073
- Ras85D (Ras oncogene at 85D): involved in, IGI with stumps (part of open tracheal system development) PMID:10224263; IGI with htl PMID:10597291; IMP PMID:12175485; IMP (part of epithelial cell migration, open tracheal system) PMID:16326394; 7 more
- rl (rolled): involved in, IDA (part of open tracheal system development; part of mesodermal cell migration) PMID:10224263; IDA PMID:12175485; IMP (part of open tracheal system development) PMID:12194851; IDA PMID:15082772; 4 more
- sfl (sulfateless): acts upstream of positive effect, IGI with htl PMID:10433902; IMP PMID:10433902
- sgl (sugarless): acts upstream of positive effect, IGI with htl PMID:10433902; IMP PMID:10433902
- Shc (SHC-adaptor protein): involved in, IMP (part of mesodermal cell migration) PMID:15634694; IMP (part of epithelial cell migration, open tracheal system) PMID:16326394
- Sos (Son of sevenless): involved in, IMP (part of epithelial cell migration, open tracheal system) PMID:16326394
- stumps (stumps): involved in, IGI with Ras85D (part of mesodermal cell migration) PMID:10224263; IGI with bnl (part of open tracheal system development) PMID:10224263; IGI with btl (part of open tracheal system development; part of mesodermal cell migration) PMID:11714681; IMP PMID:14993266; 7 more
- ths (thisbe): involved in, IMP PMID:15084280; IMP (part of mesodermal cell migration; part of mesodermal cell fate specification) PMID:19158183; IGI with pyr (part of mesoderm migration involved in gastrulation) PMID:19515694; IMP (part of mesodermal cell fate commitment) PMID:20530544; 1 more
- Zpr1 (Zpr1): involved in, IGI with btl (part of lumen formation, open tracheal system) PMID:23029159
